GO term: extracellular matrix binding
Species: Danio rerio
Database: Gene Ontology annotations
Description: Binding to a component of the extracellular matrix.
Identifier: GO:0050840
Synonyms: extracellular matrix constituent binding
Parent terms: is a binding
Child terms with annotated genes: laminin binding (6)
Aspect: molecular function
Evidence codes: IBA biological aspect of ancestor; IDA direct assay; IEA electronic annotation

Genes annotated directly (5):
- adgrg6 (adhesion G protein-coupled receptor G6): enables, IDA PMID:25118328
- cd248a (CD248 molecule, endosialin a): enables, IBA
- cd248b (CD248 molecule, endosialin b): enables, IBA
- smoc1 (SPARC related modular calcium binding 1): enables, IEA; IBA
- vtnb (vitronectin b): enables, IBA

Further genes annotated to more specific terms (5):
agrn itgb1a lgals1l1 lgals2b rpsa
